Gene set: Rasopathy
Species: Homo sapiens
Database: Harmonizome dataset ClinVar Gene-Phenotype Associations
Link: http://www.ncbi.nlm.nih.gov/medgen/?term=CN166718
Set type: phenotype
Association: gene-phenotype associations by crowd-sourced curation
Measurement: genetic association by literature curation

Genes (11):
- BRAF (B-Raf proto-oncogene, serine/threonine kinase)
- CBL (Cbl proto-oncogene)
- HRAS (HRas proto-oncogene, GTPase)
- KRAS (KRas proto-oncogene, GTPase)
- MAP2K1 (mitogen-activated protein kinase kinase 1)
- MAP2K2 (mitogen-activated protein kinase kinase 2)
- NRAS (NRAS proto-oncogene, GTPase)
- PTPN11 (protein tyrosine phosphatase non-receptor type 11)
- RAF1 (Raf-1 proto-oncogene, serine/threonine kinase)
- RIT1 (Ras like without CAAX 1)
- SOS1 (SOS Ras/Rac guanine nucleotide exchange factor 1)
